IMP salvage
Danio rerio, Gene Ontology annotations

Any process which produces inosine monophosphate from derivatives of it, without de novo synthesis.

Identifier: GO:0032264
Parent terms: is a IMP biosynthetic process; is a purine ribonucleotide salvage
Aspect: biological process
Evidence codes: IBA biological aspect of ancestor; IEA electronic annotation

Genes annotated directly (4):
- prtfdc1a (phosphoribosyl transferase domain containing 1a): involved in, IBA; IEA
- ampd2b (adenosine monophosphate deaminase 2b): involved in, IEA
- ampd3a (adenosine monophosphate deaminase 3a): involved in, IEA
- ampd2a (adenosine monophosphate deaminase 2a): involved in, IEA
